Set: glomerular basement membrane development
Species: Homo sapiens
Database: Harmonizome dataset GO Biological Process Annotations
Description: The process whose specific outcome is the progression of the glomerular basement membrane over time, from its formation to the mature structure. The glomerular basement membrane is the basal laminal portion of the glomerulus which performs the actual filtration. (Gene Ontology, GO_0032836)
Link: http://amigo.geneontology.org/amigo/term/GO:0032836
Set type: biological process
Association: gene-biological process associations from curated gene annotations
Measurement: association by literature curation

Genes (10):
- COL4A3 (collagen type IV alpha 3 chain)
- COL4A4 (collagen type IV alpha 4 chain)
- LAMB2 (laminin subunit beta 2)
- MPV17 (mitochondrial inner membrane protein MPV17)
- MYO1E (myosin IE)
- NID1 (nidogen 1)
- NPHS1 (NPHS1 adhesion molecule, nephrin)
- SULF1 (sulfatase 1)
- SULF2 (sulfatase 2)
- WT1 (WT1 transcription factor)
